Kidney-nk Cell
Homo sapiens, Enrichr library Tabula Sapiens

Set type: marker genes of a cell type
Resource: https://tabula-sapiens-portal.ds.czbiohub.org/

Genes (100):
- ACTG1 (actin gamma 1)
- ARL4C (ARF like GTPase 4C)
- ATM (ATM serine/threonine kinase)
- B2M (beta-2-microglobulin)
- BTG1 (BTG anti-proliferation factor 1)
- CALM1 (calmodulin 1)
- CCL3 (C-C motif chemokine ligand 3)
- CCL4 (C-C motif chemokine ligand 4)
- CCL5 (C-C motif chemokine ligand 5)
- CD247 (CD247 molecule)
- CXCR4 (C-X-C motif chemokine receptor 4)
- CYBA (cytochrome b-245 alpha chain)
- DDX5 (DEAD-box helicase 5)
- EEF1A1 (eukaryotic translation elongation factor 1 alpha 1)
- EIF1 (eukaryotic translation initiation factor 1)
- ETS1 (ETS proto-oncogene 1, transcription factor)
- FAU (FAU ubiquitin like and ribosomal protein S30 fusion)
- FGFBP2 (fibroblast growth factor binding protein 2)
- FOS (Fos proto-oncogene, AP-1 transcription factor subunit)
- GNLY (granulysin)
- GZMA (granzyme A)
- GZMB (granzyme B)
- H3-3B (H3.3 histone B)
- HCST (hematopoietic cell signal transducer)
- HLA-A (major histocompatibility complex, class I, A)
- HLA-B (major histocompatibility complex, class I, B)
- HLA-C (major histocompatibility complex, class I, C)
- HLA-E (major histocompatibility complex, class I, E)
- HMGB1 (high mobility group box 1)
- HNRNPA2B1 (heterogeneous nuclear ribonucleoprotein A2/B1)
- HSP90AA1 (heat shock protein 90 alpha family class A member 1)
- IFITM2 (interferon induced transmembrane protein 2)
- KLF2 (KLF transcription factor 2)
- KLF6 (KLF transcription factor 6)
- KLRD1 (killer cell lectin like receptor D1)
- MT-ATP6 (mitochondrially encoded ATP synthase 6)
- MT-CO1 (mitochondrially encoded cytochrome c oxidase I)
- MT-CO2 (mitochondrially encoded cytochrome c oxidase II)
- MT-CO3 (mitochondrially encoded cytochrome c oxidase III)
- MT-CYB (mitochondrially encoded cytochrome b)
- MT-ND1 (mitochondrially encoded NADH dehydrogenase 1)
- MT-ND2 (mitochondrially encoded NADH dehydrogenase 2)
- MT-ND3 (mitochondrially encoded NADH dehydrogenase 3)
- MT-ND4 (mitochondrially encoded NADH dehydrogenase 4)
- MT-ND4L (mitochondrially encoded NADH 4L dehydrogenase)
- MT-ND5 (mitochondrially encoded NADH dehydrogenase 5)
- MT-ND6 (mitochondrially encoded NADH dehydrogenase 6)
- MYL12A (myosin light chain 12A)
- NACA (nascent polypeptide associated complex subunit alpha)
- NKG7 (natural killer cell granule protein 7)
- PFN1 (profilin 1)
- PTMA (prothymosin alpha)
- PTPRC (protein tyrosine phosphatase receptor type C)
- RPL11 (ribosomal protein L11)
- RPL14 (ribosomal protein L14)
- RPL18 (ribosomal protein L18)
- RPL18A (ribosomal protein L18a)
- RPL19 (ribosomal protein L19)
- RPL26 (ribosomal protein L26)
- RPL28 (ribosomal protein L28)
- RPL3 (ribosomal protein L3)
- RPL30 (ribosomal protein L30)
- RPL32 (ribosomal protein L32)
- RPL34 (ribosomal protein L34)
- RPL35A (ribosomal protein L35a)
- RPL36 (ribosomal protein L36)
- RPL37 (ribosomal protein L37)
- RPL39 (ribosomal protein L39)
- RPL41 (ribosomal protein L41)
- RPL7A (ribosomal protein L7a)
- RPLP1 (ribosomal protein lateral stalk subunit P1)
- RPLP2 (ribosomal protein lateral stalk subunit P2)
- RPS14 (ribosomal protein S14)
- RPS15 (ribosomal protein S15)
- RPS15A (ribosomal protein S15a)
- RPS18 (ribosomal protein S18)
- RPS19 (ribosomal protein S19)
- RPS21 (ribosomal protein S21)
- RPS23 (ribosomal protein S23)
- RPS24 (ribosomal protein S24)
- RPS27 (ribosomal protein S27)
- RPS27A (ribosomal protein S27a)
- RPS28 (ribosomal protein S28)
- RPS29 (ribosomal protein S29)
- RPS3 (ribosomal protein S3)
- RPS3A (ribosomal protein S3A)
- RPS4X (ribosomal protein S4 X-linked)
- RPS6 (ribosomal protein S6)
- RPS7 (ribosomal protein S7)
- RPS8 (ribosomal protein S8)
- S100A4 (S100 calcium binding protein A4)
- SH3BGRL3 (SH3 domain binding glutamate rich protein like 3)
- SRGN (serglycin)
- SYNE2 (spectrin repeat containing nuclear envelope protein 2)
- TMSB10 (thymosin beta 10)
- TMSB4X (thymosin beta 4 X-linked)
- TPT1 (tumor protein, translationally-controlled 1)
- TSC22D3 (TSC22 domain family member 3)
- TXNIP (thioredoxin interacting protein)
- ZFP36L2 (ZFP36 like 2 zinc finger CCCH-type)
